Organism: Arabidopsis thaliana
Source: Gene Ontology annotations
Aspect: biological process
Evidence codes: IBA biological aspect of ancestor; IMP mutant phenotype

Genes annotated directly (14):
- AT3G22150 (Tetratricopeptide repeat (TPR)-like superfamily protein): acts upstream of or within, IMP PMID:25585673
- MORF1 (multiple organellar RNA editing factor): acts upstream of or within, IMP PMID:22411807
- AT5G66520 (Tetratricopeptide repeat (TPR)-like superfamily protein): acts upstream of or within, IMP PMID:23669716
- EMB3103 (Pentatricopeptide repeat (PPR) superfamily protein): acts upstream of or within, IMP PMID:28158776
- CRR4 (Pentatricopeptide repeat (PPR) superfamily protein): involved in, IMP PMID:23001034; IBA
- AT4G18520 (Pentatricopeptide repeat (PPR) superfamily protein): acts upstream of or within, IMP PMID:26123918
- AT1G69350 (Tetratricopeptide repeat (TPR)-like superfamily protein): involved in, IBA
- AT4G37380 (Tetratricopeptide repeat (TPR)-like superfamily protein): involved in, IMP PMID:24194514; IBA
- MORF9 (plastid developmental protein DAG): acts upstream of or within, IMP PMID:22411807 | involved in, IBA
- DOT4 (Pentatricopeptide repeat (PPR) superfamily protein): involved in, IMP PMID:24194514; IBA
- HEMC (hydroxymethylbilane synthase): acts upstream of or within, IMP PMID:28850756
- DYW1 (Pentatricopeptide repeat (PPR) superfamily protein): involved in, IMP PMID:23001034
- AT3G14330 (Tetratricopeptide repeat (TPR)-like superfamily protein): acts upstream of or within, IMP PMID:23669716 | involved in, IBA
- OTP80 (Tetratricopeptide repeat (TPR)-like superfamily protein): involved in, IMP PMID:19934379; IBA

Shown not to apply (2):
- AT1G64310 (Tetratricopeptide repeat (TPR)-like superfamily protein): involved in, IMP PMID:23521509
- AT3G13880 (Tetratricopeptide repeat (TPR)-like superfamily protein): involved in, IMP PMID:23521509

Further genes annotated to more specific terms (3):
- AT1G73530 (RNA-binding (RRM/RBD/RNP motifs) family protein)
- AT3G20930 (RNA-binding (RRM/RBD/RNP motifs) family protein)
- VAR3 (zinc finger (Ran-binding) family protein)

GO term: chloroplast RNA modification
Any RNA modification that takes place in chloroplast.
Identifier: GO:1900865
Parent terms: is a RNA modification
Child terms with annotated genes: chloroplast mRNA modification (4)
